microRNA set: positive regulation of telomere maintenance via telomerase
Species: Homo sapiens
Database: miEAA, miRPathDB GO Biological process mature

microRNAs (6):
hsa-miR-101-3p, hsa-miR-148a-3p, hsa-miR-221-3p, hsa-miR-3927-5p, hsa-miR-550a-3p, hsa-miR-668-3p
